4-trimethylammoniobutyraldehyde dehydrogenase (NAD+) activity
Gallus gallus, Gene Ontology annotations

Catalysis of the reaction: 4-(trimethylamino)butanal + NAD+ + H2O = 4-(trimethylamino)butanoate + NADH + 2 H+.

Identifier: GO:0047105
Parent terms: is a aldehyde dehydrogenase (NAD+) activity
Aspect: molecular function
Evidence codes: IBA biological aspect of ancestor; IEA electronic annotation

Genes annotated directly (1):
- ALDH9A1 (aldehyde dehydrogenase 9 family member A1): enables, IEA; IBA
